Organism: Saccharomyces cerevisiae S288C
Source: Saccharomyces Genome Database phenotype annotations

Genes whose perturbation gives this phenotype (2):
- NUT1 (Nut1p): null, classical genetics PMID:16230344
- STL1 (glucose-inactivated glycerol proton symporter STL1): overexpression, classical genetics PMID:23514356

Phenotype: respiratory growth: increased rate (glycerol)
Parent terms: is a respiratory growth: increased rate
